# POU5F1 (POU class 5 homeobox 1) (part 5 of 5)

Organism: Homo sapiens
Source: TFLink, small- and large-scale evidence

Targets, continued:
SPIN2B, SPIN3, SPIN4, SPINDOC, SPINK13, SPINK2, SPINK5, SPINK6, SPINK9, SPINT1, SPINT2, SPINT3, SPIRE1, SPIRE2, SPMAP1, SPMAP2L, SPMIP10, SPMIP11, SPMIP2, SPMIP3, SPMIP4, SPMIP5, SPMIP6, SPMIP7, SPMIP8,
SPMIP9, SPN, SPNS1, SPNS2, SPO11, SPOCD1, SPOCK1, SPOCK2, SPOCK3, SPON1, SPON2, SPOP, SPOPL, SPOUT1, SPP1, SPPL2A, SPPL2B, SPPL3, SPR, SPRED1, SPRED2, SPRED3, SPRING, SPRR2E, SPRTN,
SPRY1, SPRY2, SPRY4, SPRYD3, SPRYD4, SPRYD7, SPSB1, SPSB2, SPSB3, SPSB4, SPTAN1, SPTB, SPTBN1, SPTBN2, SPTBN4, SPTLC1, SPTLC2, SPTLC3, SPTSSA, SPTSSB, SPTY2D1, SPX, SQLE, SQOR, SQSTM1,
SRA1, SRARP, SRBD1, SRC, SRCAP, SRCIN1, SRD5A1, SRD5A2, SRD5A3, SREBF1, SREBF2, SREK1, SREK1IP1, SRF, SRFBP1, SRGAP1, SRGAP2, SRGAP3, SRGN, SRI, SRL, SRM, SRMS, SRP14, SRP19,
SRP54, SRP68, SRP72, SRP9, SRPK1, SRPK2, SRPRA, SRPRB, SRPX, SRPX2, SRR, SRRD, SRRM1, SRRM2, SRRM3, SRRM4, SRRM5, SRRT, SRSF1, SRSF10, SRSF11, SRSF12, SRSF2, SRSF3, SRSF4,
SRSF5, SRSF6, SRSF7, SRSF8, SRSF9, SRXN1, SRY, SS18, SS18L1, SS18L2, SSB, SSBP1, SSBP2, SSBP3, SSBP4, SSC4D, SSC5D, SSH1, SSH2, SSH3, SSNA1, SSPN, SSPOP, SSR1, SSR2,
SSR3, SSR4, SSRP1, SST, SSTR1, SSTR2, SSTR3, SSTR4, SSTR5, SSU72, SSUH2, SSX2IP, ST13, ST14, ST18, ST20, ST3GAL1, ST3GAL2, ST3GAL3, ST3GAL4, ST3GAL5, ST3GAL6, ST6GAL1, ST6GAL2, ST6GALNAC1,
ST6GALNAC2, ST6GALNAC3, ST6GALNAC4, ST6GALNAC5, ST6GALNAC6, ST7, ST7L, ST8SIA1, ST8SIA2, ST8SIA4, ST8SIA5, ST8SIA6, STAB1, STAB2, STAC, STAC2, STAC3, STAG1, STAG2, STAG3, STAM, STAM2, STAMBP, STAMBPL1, STAP2,
STAR, STARD10, STARD13, STARD3, STARD3NL, STARD4, STARD5, STARD6, STARD7, STARD8, STARD9, STAT1, STAT2, STAT3, STAT4, STAT5A, STAT5B, STAT6, STATH, STAU1, STAU2, STBD1, STC1, STC2, STEAP1,
STEAP1B, STEAP2, STEAP3, STEAP4, STEEP1, STIL, STIM1, STIM2, STIMATE, STIMATE-MUSTN1, STING1, STIP1, STK10, STK11, STK11IP, STK16, STK17A, STK17B, STK24, STK25, STK26, STK3, STK31, STK32A, STK32B,
STK32C, STK33, STK35, STK36, STK38, STK38L, STK39, STK4, STK40, STKLD1, STMN1, STMN2, STMN3, STMND1, STMP1, STN1, STOM, STOML1, STOML2, STON1, STON2, STOX1, STOX2, STPG1, STPG2,
STPG3, STPG4, STRA6, STRADA, STRADB, STRAP, STRBP, STRC, STRIP1, STRIP2, STRN, STRN3, STRN4, STT3A, STT3B, STUB1, STUM, STX10, STX11, STX12, STX16, STX16-NPEPL1, STX17, STX18, STX1A,
STX1B, STX2, STX3, STX4, STX5, STX6, STX7, STX8, STXBP1, STXBP2, STXBP3, STXBP4, STXBP5, STXBP5L, STXBP6, STYK1, STYX, STYXL1, STYXL2, SUB1, SUCLA2, SUCLG1, SUCLG2, SUCO, SUDS3,
SUFU, SUGCT, SUGP1, SUGP2, SUGT1, SULF1, SULF2, SULT1A1, SULT1A2, SULT1C4, SULT4A1, SULT6B1, SUMF1, SUMF2, SUMO1, SUMO2, SUMO3, SUMO4, SUN1, SUN2, SUN3, SUOX, SUPT16H, SUPT20H, SUPT3H,
SUPT4H1, SUPT5H, SUPT6H, SUPT7L, SUPV3L1, SURF1, SURF2, SURF4, SURF6, SUSD1, SUSD2, SUSD3, SUSD4, SUSD5, SUSD6, SUV39H2, SUZ12, SV2A, SV2B, SV2C, SVBP, SVIL, SVIP, SVOP, SVOPL,
SWAP70, SWI5, SWSAP1, SWT1, SYAP1, SYBU, SYCE1, SYCE1L, SYCE2, SYCE3, SYCN, SYCP1, SYCP2, SYCP2L, SYCP3, SYDE1, SYDE2, SYF2, SYK, SYMPK, SYN1, SYN2, SYN3, SYNC, SYNCRIP,
SYNDIG1, SYNDIG1L, SYNE1, SYNE2, SYNE3, SYNE4, SYNGAP1, SYNGR1, SYNGR2, SYNGR3, SYNGR4, SYNJ1, SYNJ2, SYNJ2BP, SYNJ2BP-COX16, SYNM, SYNPO, SYNPO2, SYNPR, SYNRG, SYP, SYPL1, SYPL2, SYS1, SYS1-DBNDD2,
SYT1, SYT10, SYT11, SYT12, SYT13, SYT14, SYT16, SYT17, SYT2, SYT3, SYT5, SYT6, SYT7, SYT8, SYT9, SYTL1, SYTL2, SYTL5, SYVN1, SZRD1, SZT2, TAAR6, TAB1, TAB2, TAB3,
TAC1, TAC3, TACC1, TACC2, TACC3, TACO1, TACR1, TACR2, TACR3, TADA1, TADA2B, TADA3, TAF1, TAF10, TAF11, TAF12, TAF13, TAF15, TAF1A, TAF1B, TAF1C, TAF1D, TAF2, TAF3, TAF4,
TAF4B, TAF5, TAF5L, TAF6, TAF6L, TAF7, TAF8, TAF9, TAF9B, TAFA1, TAFA2, TAFA3, TAFA4, TAFA5, TAFAZZIN, TAGLN, TAGLN2, TAGLN3, TAL1, TAL2, TALDO1, TAMALIN, TAMM41, TANC1, TANC2,
TANGO2, TANGO6, TANK, TAOK1, TAOK2, TAOK3, TAP1, TAP2, TAPBP, TAPBPL, TAPT1, TARBP1, TARBP2, TARDBP, TARS1, TARS2, TARS3, TAS1R1, TAS1R3, TAS2R1, TAS2R14, TAS2R3, TAS2R31, TAS2R43, TAS2R46,
TAS2R8, TASOR, TASOR2, TASP1, TAT, TATDN1, TATDN2, TATDN3, TAX1BP1, TAX1BP3, TBATA, TBC1D1, TBC1D10A, TBC1D10B, TBC1D10C, TBC1D12, TBC1D13, TBC1D14, TBC1D15, TBC1D16, TBC1D17, TBC1D19, TBC1D2, TBC1D20, TBC1D22A,
TBC1D22B, TBC1D23, TBC1D24, TBC1D25, TBC1D29P, TBC1D2B, TBC1D30, TBC1D31, TBC1D32, TBC1D4, TBC1D5, TBC1D7, TBC1D8, TBC1D8B, TBC1D9, TBC1D9B, TBCA, TBCB, TBCC, TBCCD1, TBCD, TBCE, TBCEL, TBCK, TBK1,
TBKBP1, TBL1X, TBL1XR1, TBL2, TBL3, TBP, TBPL1, TBPL2, TBR1, TBX1, TBX10, TBX15, TBX18, TBX19, TBX2, TBX20, TBX21, TBX3, TBX4, TBX5, TBX6, TBXA2R, TBXAS1, TBXT, TCAF1,
TCAIM, TCAP, TCEA1, TCEA2, TCEA3, TCEAL2, TCEAL3, TCEAL4, TCEAL5, TCEAL7, TCEAL8, TCEANC, TCEANC2, TCERG1, TCERG1L, TCF12, TCF15, TCF19, TCF20, TCF21, TCF23, TCF24, TCF25, TCF3, TCF4,
TCF7, TCF7L1, TCF7L2, TCFL5, TCHHL1, TCHP, TCIRG1, TCL1A, TCL1B, TCN2, TCOF1, TCP1, TCP11, TCP11L1, TCP11L2, TCTA, TCTN1, TCTN2, TCTN3, TDG, TDH, TDP1, TDP2, TDRD1, TDRD10,
TDRD12, TDRD15, TDRD3, TDRD5, TDRD6, TDRD7, TDRD9, TDRKH, TDRP, TEAD1, TEAD2, TEAD3, TEAD4, TEC, TECPR1, TECPR2, TECR, TECRL, TECTA, TEDC1, TEDC2, TEF, TEFM, TEK, TEKT1,
TEKT2, TEKT3, TEKT4, TEKT5, TEKTIP1, TEKTL1, TELO2, TEN1, TENM2, TENM3, TENM4, TENT2, TENT4A, TENT4B, TENT5A, TENT5B, TENT5C, TENT5D, TEP1, TEPSIN, TERB1, TERB2, TERF1, TERF2, TERF2IP,
TERT, TES, TESC, TESK1, TESK2, TESMIN, TESPA1, TET1, TET2, TET3, TEX10, TEX11, TEX13B, TEX14, TEX15, TEX19, TEX2, TEX22, TEX26, TEX261, TEX264, TEX30, TEX35, TEX38, TEX46,
TEX48, TEX51, TEX53, TEX55, TEX56P, TEX9, TF, TFAM, TFAP2A, TFAP2B, TFAP2C, TFAP2D, TFAP2E, TFAP4, TFB1M, TFB2M, TFCP2, TFCP2L1, TFDP1, TFDP2, TFE3, TFEB, TFEC, TFF3, TFG,
TFIP11, TFPI, TFPI2, TFPT, TFR2, TFRC, TG, TGDS, TGFA, TGFB1, TGFB1I1, TGFB2, TGFB3, TGFBI, TGFBR1, TGFBR2, TGFBR3, TGFBR3L, TGFBRAP1, TGIF1, TGIF2, TGIF2-RAB5IF, TGM2, TGM3, TGM4,
TGM5, TGM6, TGOLN2, TGS1, THADA, THAP1, THAP10, THAP11, THAP12, THAP2, THAP3, THAP4, THAP5, THAP6, THAP7, THAP8, THAP9, THBD, THBS1, THBS2, THBS3, THBS4, THEM4, THEM6, THEMIS,
THEMIS2, THG1L, THNSL1, THNSL2, THOC1, THOC2, THOC3, THOC5, THOC6, THOC7, THOP1, THPO, THRA, THRAP3, THRB, THSD1, THSD4, THSD7A, THSD7B, THSD8, THTPA, THUMPD1, THUMPD2, THUMPD3, THY1,
THYN1, TIA1, TIAL1, TIAM1, TIAM2, TICAM1, TICAM2, TICRR, TIE1, TIFA, TIGAR, TIGD1, TIGD2, TIGD3, TIGD4, TIGD5, TIGD6, TIGD7, TIGIT, TIMCC, TIMELESS, TIMM10, TIMM10B, TIMM13, TIMM17A,
TIMM17B, TIMM21, TIMM22, TIMM23, TIMM23B, TIMM29, TIMM44, TIMM50, TIMM8A, TIMM8B, TIMM9, TIMMDC1, TIMP1, TIMP2, TIMP3, TIMP4, TINAG, TINAGL1, TINCR, TINF2, TIPARP, TIPE1, TIPE2, TIPE3, TIPIN,
TIPRL, TIRAP, TJAP1, TJP1, TJP2, TJP3, TK1, TK2, TKFC, TKT, TKTL1, TLCD1, TLCD2, TLCD3A, TLCD3B, TLCD4, TLCD4-RWDD3, TLCD5, TLDC2, TLE1, TLE2, TLE3, TLE4, TLE5, TLE6,
TLE7, TLK1, TLK2, TLL1, TLL2, TLN1, TLN2, TLNRD1, TLR1, TLR2, TLR3, TLR4, TLR5, TLR6, TLX1, TLX2, TLX3, TM2D1, TM2D2, TM2D3, TM4SF1, TM4SF19, TM4SF4, TM6SF1, TM6SF2,
TM7SF2, TM7SF3, TM9SF1, TM9SF2, TM9SF3, TM9SF4, TMA16, TMA7, TMBIM1, TMBIM4, TMBIM6, TMC1, TMC2, TMC4, TMC5, TMC6, TMC7, TMC8, TMCC1, TMCC2, TMCC3, TMCO1, TMCO4, TMCO6, TMED1,
TMED10, TMED2, TMED3, TMED4, TMED5, TMED6, TMED7, TMED8, TMED9, TMEFF1, TMEFF2, TMEM100, TMEM101, TMEM102, TMEM105, TMEM106A, TMEM106B, TMEM106C, TMEM107, TMEM108, TMEM109, TMEM11, TMEM114, TMEM115, TMEM116,
TMEM117, TMEM120A, TMEM120B, TMEM121, TMEM121B, TMEM123, TMEM125, TMEM126A, TMEM126B, TMEM127, TMEM128, TMEM129, TMEM130, TMEM131, TMEM131L, TMEM132A, TMEM132B, TMEM132C, TMEM132D, TMEM132E, TMEM134, TMEM135, TMEM138, TMEM139, TMEM141,
TMEM143, TMEM144, TMEM145, TMEM147, TMEM14A, TMEM14B, TMEM14C, TMEM150A, TMEM150B, TMEM150C, TMEM151A, TMEM151B, TMEM154, TMEM158, TMEM160, TMEM161A, TMEM161B, TMEM163, TMEM164, TMEM165, TMEM167A, TMEM167B, TMEM168, TMEM169, TMEM17,
TMEM170A, TMEM170B, TMEM171, TMEM174, TMEM175, TMEM176A, TMEM176B, TMEM177, TMEM178A, TMEM178B, TMEM179, TMEM179B, TMEM18, TMEM181, TMEM182, TMEM183A, TMEM184A, TMEM184B, TMEM184C, TMEM185A, TMEM185B, TMEM186, TMEM187, TMEM190, TMEM192,
TMEM196, TMEM198, TMEM200A, TMEM200B, TMEM200C, TMEM201, TMEM202, TMEM203, TMEM204, TMEM205, TMEM208, TMEM209, TMEM213, TMEM214, TMEM215, TMEM216, TMEM217, TMEM218, TMEM219, TMEM220, TMEM221, TMEM222, TMEM223, TMEM225B, TMEM229A,
TMEM229B, TMEM230, TMEM231, TMEM232, TMEM233, TMEM234, TMEM235, TMEM236, TMEM237, TMEM238, TMEM238L, TMEM239, TMEM240, TMEM242, TMEM243, TMEM245, TMEM247, TMEM248, TMEM25, TMEM250, TMEM253, TMEM254, TMEM255A, TMEM255B, TMEM256,
TMEM256-PLSCR3, TMEM258, TMEM259, TMEM26, TMEM260, TMEM263, TMEM265, TMEM266, TMEM267, TMEM268, TMEM269, TMEM270, TMEM271, TMEM272, TMEM273, TMEM275, TMEM278, TMEM33, TMEM35A, TMEM35B, TMEM37, TMEM38A, TMEM38B, TMEM39A, TMEM39B,
TMEM40, TMEM41A, TMEM41B, TMEM42, TMEM43, TMEM44, TMEM45A, TMEM45B, TMEM47, TMEM50A, TMEM50B, TMEM51, TMEM52, TMEM52B, TMEM53, TMEM54, TMEM59, TMEM59L, TMEM60, TMEM61, TMEM62, TMEM63A, TMEM63B, TMEM63C, TMEM64,
TMEM65, TMEM67, TMEM68, TMEM69, TMEM70, TMEM71, TMEM72, TMEM74, TMEM74B, TMEM79, TMEM80, TMEM82, TMEM86A, TMEM87A, TMEM87B, TMEM88, TMEM8B, TMEM9, TMEM91, TMEM92, TMEM94, TMEM97, TMEM98, TMEM9B, TMF1,
TMIE, TMIGD2, TMIGD3, TMOD2, TMOD3, TMOD4, TMPO, TMPPE, TMPRSS11B, TMPRSS11D, TMPRSS11E, TMPRSS11F, TMPRSS12, TMPRSS2, TMPRSS3, TMPRSS4, TMPRSS5, TMPRSS7, TMPRSS9, TMSB10, TMSB15A, TMSB15B, TMSB4X, TMT1A, TMT1B,
TMTC1, TMTC2, TMTC3, TMTC4, TMUB1, TMUB2, TMX1, TMX2, TMX3, TMX4, TNC, TNF, TNFAIP1, TNFAIP2, TNFAIP3, TNFAIP6, TNFAIP8, TNFRSF10A, TNFRSF10B, TNFRSF10C, TNFRSF11A, TNFRSF11B, TNFRSF12A, TNFRSF13C, TNFRSF14,
TNFRSF18, TNFRSF19, TNFRSF1A, TNFRSF1B, TNFRSF21, TNFRSF25, TNFRSF4, TNFRSF6B, TNFRSF8, TNFSF10, TNFSF11, TNFSF12, TNFSF13, TNFSF15, TNFSF8, TNFSF9, TNIK, TNIP1, TNIP2, TNK1, TNK2, TNKS, TNKS2, TNNC1, TNNC2,
TNNI1, TNNI2, TNNI3, TNNI3K, TNNT1, TNNT2, TNP1, TNPO1, TNPO2, TNPO3, TNRC18, TNRC6A, TNRC6B, TNRC6C, TNS1, TNS2, TNS3, TNS4, TNXB, TOB1, TOB2, TOE1, TOGARAM1, TOGARAM2, TOLLIP,
TOM1, TOM1L1, TOM1L2, TOMM20, TOMM20L, TOMM22, TOMM34, TOMM40, TOMM40L, TOMM5, TOMM6, TOMM7, TOMM70, TONSL, TOP1, TOP1MT, TOP2A, TOP2B, TOP3A, TOP3B, TOP6BL, TOPAZ1, TOPBP1, TOPORS, TOR1A,
TOR1AIP1, TOR1AIP2, TOR1B, TOR2A, TOR3A, TOR4A, TOX, TOX2, TOX3, TOX4, TP53, TP53AIP1, TP53BP1, TP53BP2, TP53I11, TP53I13, TP53I3, TP53INP1, TP53INP2, TP53RK, TP53TG5, TP63, TP73, TPBG, TPBGL,
TPCN1, TPCN2, TPD52, TPD52L1, TPD52L2, TPD52L3, TPGS1, TPGS2, TPH2, TPI1, TPK1, TPM1, TPM2, TPM3, TPM4, TPMT, TPP1, TPP2, TPPP, TPPP2, TPPP3, TPR, TPRA1, TPRG1, TPRG1L,
TPRKB, TPRN, TPRX1, TPST1, TPST2, TPT1, TPTE, TPX2, TRA2A, TRA2B, TRABD, TRABD2A, TRABD2B, TRAC, TRADD, TRAF1, TRAF2, TRAF3, TRAF3IP2, TRAF3IP3, TRAF4, TRAF5, TRAF6, TRAF7, TRAFD1,
TRAIP, TRAJ16, TRAJ2, TRAJ23, TRAJ24, TRAJ25, TRAJ26, TRAJ3, TRAJ32, TRAJ39, TRAJ41, TRAJ42, TRAJ44, TRAJ45, TRAJ47, TRAJ49, TRAJ5, TRAJ50, TRAJ56, TRAJ61, TRAJ7, TRAK1, TRAK2, TRAM1, TRAM1L1,
TRAM2, TRANK1, TRAP1, TRAPPC1, TRAPPC10, TRAPPC11, TRAPPC12, TRAPPC13, TRAPPC14, TRAPPC2, TRAPPC2B, TRAPPC2L, TRAPPC3, TRAPPC3L, TRAPPC4, TRAPPC5, TRAPPC6A, TRAPPC6B, TRAPPC8, TRAPPC9, TRARG1, TRAV1-2, TRAV13-2, TRAV18, TRAV29DV5,
TRAV3, TRAV36DV7, TRAV39, TRAV40, TRAV41, TRAV6, TRAV8-3, TRBJ2-1, TRBJ2-2, TRBJ2-2P, TRBJ2-3, TRBJ2-4, TRBJ2-5, TRBJ2-6, TRBV11-1, TRBV14, TRBV16, TRBV2, TRBV30, TRBV4-1, TRBV4-2, TRBV5-1, TRBV6-8, TRBV7-6, TRDMT1,
TRDV2, TRDV3, TREH, TREM1, TREML1, TREML2, TRERF1, TREX1, TREX2, TRGJP, TRGV1, TRGV10, TRGV3, TRGV8, TRGV9, TRHDE, TRIAP1, TRIB1, TRIB2, TRIB3, TRIL, TRIM11, TRIM13, TRIM14, TRIM15,
TRIM16, TRIM16L, TRIM17, TRIM2, TRIM22, TRIM23, TRIM24, TRIM25, TRIM26, TRIM27, TRIM28, TRIM29, TRIM3, TRIM32, TRIM33, TRIM34, TRIM35, TRIM36, TRIM37, TRIM38, TRIM39, TRIM4, TRIM41, TRIM42, TRIM44,
TRIM45, TRIM46, TRIM47, TRIM5, TRIM52, TRIM54, TRIM55, TRIM56, TRIM58, TRIM59, TRIM60, TRIM61, TRIM62, TRIM65, TRIM66, TRIM67, TRIM68, TRIM69, TRIM7, TRIM71, TRIM8, TRIM9, TRIML2, TRIO, TRIOBP,
TRIP10, TRIP11, TRIP12, TRIP13, TRIP4, TRIP6, TRIQK, TRIR, TRIT1, TRMO, TRMT1, TRMT10A, TRMT10B, TRMT10C, TRMT11, TRMT112, TRMT13, TRMT1L, TRMT2A, TRMT2B, TRMT44, TRMT5, TRMT6, TRMT61A, TRMT61B,
TRMT9B, TRMU, TRNAU1AP, TRNP1, TRNT1, TRO, TROAP, TRPA1, TRPC1, TRPC3, TRPC4, TRPC4AP, TRPC5, TRPC6, TRPC7, TRPM1, TRPM2, TRPM3, TRPM4, TRPM6, TRPM7, TRPM8, TRPS1, TRPT1, TRPV1,
TRPV2, TRPV3, TRPV4, TRRAP, TRUB1, TRUB2, TSACC, TSC1, TSC2, TSC22D1, TSC22D2, TSC22D3, TSC22D4, TSEN15, TSEN2, TSEN34, TSEN54, TSFM, TSG101, TSGA10, TSGA10IP, TSGA13, TSHB, TSHR, TSHZ1,
TSHZ2, TSHZ3, TSKS, TSKU, TSLIG1, TSLIG2, TSLIG3A, TSLIG3B, TSLIG3C, TSLP, TSN, TSNARE1, TSNAX, TSNAX-DISC1, TSNAXIP1, TSPAN1, TSPAN10, TSPAN11, TSPAN12, TSPAN13, TSPAN14, TSPAN15, TSPAN16, TSPAN17, TSPAN18,
TSPAN19, TSPAN2, TSPAN3, TSPAN31, TSPAN33, TSPAN4, TSPAN5, TSPAN7, TSPAN8, TSPAN9, TSPEAR, TSPO, TSPOAP1, TSPYL1, TSPYL2, TSPYL4, TSPYL5, TSPYL6, TSR1, TSR2, TSR3, TSSC4, TSSK3, TSSK4, TSSK6,
TST, TSTD1, TSTD2, TSTD3P, TTBK1, TTBK2, TTC1, TTC12, TTC13, TTC14, TTC16, TTC17, TTC19, TTC21A, TTC21B, TTC22, TTC23, TTC23L, TTC24, TTC27, TTC28, TTC29, TTC3, TTC31, TTC32,
TTC33, TTC34, TTC36, TTC38, TTC39A, TTC39B, TTC39C, TTC4, TTC5, TTC6, TTC7A, TTC7B, TTC8, TTC9, TTC9B, TTC9C, TTF1, TTF2, TTI1, TTI2, TTK, TTL, TTLL1, TTLL10, TTLL11,
TTLL12, TTLL13, TTLL3, TTLL4, TTLL5, TTLL6, TTLL7, TTLL8, TTLL9, TTN, TTPA, TTPAL, TTR, TTYH1, TTYH2, TTYH3, TUB, TUBA1A, TUBA1B, TUBA1C, TUBA4A, TUBA4B, TUBA8, TUBB, TUBB1,
TUBB2A, TUBB2B, TUBB3, TUBB4A, TUBB4B, TUBB6, TUBB8, TUBD1, TUBE1, TUBG1, TUBG2, TUBGCP2, TUBGCP3, TUBGCP4, TUBGCP5, TUBGCP6, TUFM, TUFT1, TULP1, TULP2, TULP3, TULP4, TUNAR, TUSC1, TUSC2,
TUSC3, TUT1, TUT4, TUT7, TVP23A, TVP23B, TVP23C, TWF1, TWF2, TWIST1, TWIST2, TWNK, TWSG1, TXLNA, TXLNB, TXLNG, TXN, TXN2, TXNDC11, TXNDC12, TXNDC15, TXNDC16, TXNDC17, TXNDC2, TXNDC5,
TXNDC8, TXNDC9, TXNIP, TXNL1, TXNL4A, TXNL4B, TXNRD1, TXNRD2, TXNRD3, TYK2, TYMP, TYMS, TYRO3, TYRP1, TYSND1, TYW1B, TYW2, TYW3, TYW5, TZMP1, U2AF1L4, U2AF2, U2SURP, UACA, UAP1,
UAP1L1, UBA1, UBA2, UBA3, UBA5, UBA52, UBA6, UBA7, UBAC1, UBAC2, UBALD1, UBALD2, UBAP1, UBAP1L, UBAP2, UBAP2L, UBASH3B, UBB, UBC, UBD, UBE2A, UBE2B, UBE2C, UBE2D1, UBE2D2,
UBE2D3, UBE2D4, UBE2E1, UBE2E2, UBE2E3, UBE2F, UBE2F-SCLY, UBE2G1, UBE2G2, UBE2H, UBE2I, UBE2J1, UBE2J2, UBE2K, UBE2L3, UBE2L5, UBE2L6, UBE2M, UBE2N, UBE2O, UBE2Q1, UBE2Q2, UBE2R2, UBE2S, UBE2T,
UBE2U, UBE2V1, UBE2V2, UBE2W, UBE2Z, UBE3A, UBE3B, UBE3C, UBE3D, UBE4A, UBE4B, UBFD1, UBIAD1, UBL3, UBL4B, UBL5, UBL7, UBLCP1, UBN1, UBN2, UBOX5, UBP1, UBQLN1, UBQLN2, UBQLN4,
UBQLNL, UBR1, UBR2, UBR3, UBR4, UBR5, UBR7, UBTD1, UBTD2, UBTF, UBXN1, UBXN10, UBXN11, UBXN2A, UBXN2B, UBXN4, UBXN6, UBXN7, UCHL1, UCHL3, UCHL5, UCK1, UCK2, UCKL1, UCMA,
UCN, UCN2, UCP1, UCP2, UEVLD, UFC1, UFD1, UFL1, UFM1, UFSP1, UFSP2, UGCG, UGDH, UGGT1, UGGT2, UGP2, UGT1A10, UGT1A6, UGT2B4, UGT3A1, UGT3A2, UGT8, UHMK1, UHRF1, UHRF2,
UIMC1, ULBP1, ULBP2, ULBP3, ULK1, ULK2, ULK3, ULK4, UMAD1, UMOD, UMODL1, UMPS, UNC119, UNC119B, UNC13A, UNC13B, UNC13C, UNC13D, UNC45A, UNC45B, UNC50, UNC5A, UNC5B, UNC5C, UNC5D,
UNC79, UNC80, UNC93A, UNC93B1, UNCX, UNG, UNK, UNKL, UPB1, UPF1, UPF2, UPF3A, UPF3B, UPK1A, UPK1B, UPK2, UPK3A, UPK3B, UPK3BL1, UPP1, UPP2, UPRT, UQCC1, UQCC2, UQCC3,
UQCC4, UQCC5, UQCC6, UQCR10, UQCR11, UQCRB, UQCRC1, UQCRC2, UQCRH, UQCRQ, URAD, URB1, URB2, URGCP, URGCP-MRPS24, URI1, URM1, UROD, UROS, USB1, USE1, USF1, USF2, USF3, USH1C,
USH1G, USH2A, USHBP1, USO1, USP1, USP10, USP11, USP12, USP13, USP14, USP15, USP16, USP17L23, USP17L24, USP18, USP19, USP2, USP20, USP21, USP22, USP24, USP25, USP26, USP27X, USP28,
USP29, USP3, USP30, USP31, USP32, USP33, USP34, USP35, USP36, USP37, USP38, USP39, USP4, USP40, USP42, USP43, USP44, USP45, USP46, USP47, USP48, USP49, USP5, USP51, USP53,
USP54, USP6, USP6NL, USP7, USP8, USP9X, USP9Y, USPL1, UST, UTF1, UTP11, UTP14A, UTP15, UTP18, UTP20, UTP23, UTP25, UTP3, UTP4, UTP6, UTRN, UTS2B, UTS2R, UVRAG, UVSSA,
UXS1, UXT, VAC14, VAMP1, VAMP2, VAMP3, VAMP4, VAMP5, VAMP7, VAMP8, VANGL1, VANGL2, VAPA, VAPB, VARS1, VARS2, VASH1, VASH2, VASN, VASP, VAT1, VAT1L, VAV1, VAV2, VAV3,
VAX1, VAX2, VBP1, VCAM1, VCAN, VCF1, VCF2, VCL, VCP, VCPIP1, VCPKMT, VDAC1, VDAC2, VDAC3, VDR, VEGFA, VEGFB, VEGFC, VENTX, VEPH1, VEZF1, VEZT, VGF, VGLL1, VGLL2,
VGLL3, VGLL4, VHL, VIL1, VILL, VIM, VIP, VIPAS39, VIPR1, VIPR2, VIRMA, VIT, VKORC1, VKORC1L1, VLDLR, VMA12, VMA21, VMA22, VMAC, VMO1, VMP1, VN1R2, VNN3P, VOPP1, VPS11,
VPS13A, VPS13B, VPS13C, VPS13D, VPS16, VPS18, VPS25, VPS26A, VPS26B, VPS26C, VPS28, VPS29, VPS33A, VPS33B, VPS35, VPS35L, VPS36, VPS37A, VPS37B, VPS37C, VPS37D, VPS39, VPS41, VPS45, VPS4A,
VPS4B, VPS50, VPS51, VPS52, VPS53, VPS54, VPS72, VPS8, VPS9D1, VRK1, VRK2, VRK3, VRTN, VSIG10, VSIG10L, VSIG2, VSIG8, VSIR, VSNL1, VSTM1, VSTM2A, VSTM2B, VSTM2L, VSTM4, VSTM5,
VSX1, VSX2, VTA1, VTCN1, VTI1A, VTI1B, VTN, VWA1, VWA2, VWA3A, VWA3B, VWA5A, VWA5B1, VWA5B2, VWA7, VWA8, VWC2, VWC2L, VWCE, VWDE, VXN, WAC, WAPL, WARS1, WARS2,
WAS, WASF1, WASF2, WASF3, WASHC2A, WASHC2C, WASHC3, WASHC4, WASHC5, WASL, WBP1, WBP11, WBP1L, WBP2, WBP2NL, WBP4, WDCP, WDFY1, WDFY2, WDFY3, WDFY4, WDHD1, WDPCP, WDR1, WDR11,
WDR12, WDR13, WDR17, WDR18, WDR19, WDR20, WDR24, WDR25, WDR26, WDR27, WDR3, WDR31, WDR33, WDR35, WDR36, WDR37, WDR38, WDR4, WDR41, WDR43, WDR44, WDR45, WDR45B, WDR46, WDR47,
WDR48, WDR49, WDR5, WDR53, WDR54, WDR55, WDR59, WDR5B, WDR6, WDR62, WDR64, WDR7, WDR70, WDR72, WDR73, WDR74, WDR75, WDR76, WDR77, WDR81, WDR82, WDR83, WDR83OS, WDR86, WDR87,
WDR88, WDR89, WDR90, WDR91, WDR93, WDR97, WDSUB1, WDTC1, WEE1, WEE2, WFDC1, WFDC10A, WFDC10B, WFDC11, WFDC2, WFDC3, WFDC5, WFDC8, WFIKKN1, WFS1, WHAMM, WHR1, WHRN, WIF1, WIPF1,
WIPF2, WIPF3, WIPI1, WIPI2, WIZ, WLS, WNK1, WNK2, WNK3, WNK4, WNT1, WNT10A, WNT10B, WNT11, WNT16, WNT2, WNT2B, WNT3, WNT3A, WNT4, WNT5A, WNT5B, WNT6, WNT7A, WNT7B,
WNT8A, WNT9A, WNT9B, WRAP53, WRAP73, WRN, WRNIP1, WSB1, WSB2, WSCD1, WSCD2, WT1, WTAP, WTIP, WWC1, WWC2, WWC3, WWOX, WWP1, WWP2, WWTR1, XAB2, XAF1, XAGE2, XAGE3,
XAGE5, XBP1, XDH, XIAP, XIRP2, XK, XKR4, XKR5, XKR6, XKR7, XKR9, XKRX, XPA, XPC, XPNPEP1, XPNPEP3, XPO1, XPO4, XPO5, XPO6, XPO7, XPOT, XPR1, XRCC1, XRCC2,
XRCC3, XRCC4, XRCC5, XRCC6, XRN1, XRN2, XRRA1, XTBD1, XXYLT1, XYLB, XYLT1, XYLT2, YAE1, YAF2, YAP1, YARS1, YARS2, YBEY, YBX1, YBX2, YBX3, YDJC, YEATS2, YEATS4, YES1,
YIF1A, YIF1B, YIPF1, YIPF2, YIPF3, YIPF4, YIPF5, YIPF6, YIPF7, YJU2, YJU2B, YKT6, YLPM1, YME1L1, YOD1, YPEL1, YPEL2, YPEL3, YPEL4, YPEL5, YRDC, YTHDC1, YTHDC2, YTHDF1, YTHDF2,
YTHDF3, YWHAB, YWHAE, YWHAG, YWHAH, YWHAQ, YWHAZ, YY1, YY1AP1, ZACN, ZAP70, ZAR1, ZAR1L, ZBBX, ZBED10P, ZBED11, ZBED2, ZBED3, ZBED4, ZBED5, ZBED6, ZBED8, ZBED8L, ZBTB1, ZBTB10,
ZBTB11, ZBTB12, ZBTB14, ZBTB16, ZBTB17, ZBTB18, ZBTB2, ZBTB20, ZBTB21, ZBTB22, ZBTB24, ZBTB25, ZBTB26, ZBTB3, ZBTB32, ZBTB33, ZBTB34, ZBTB35, ZBTB37, ZBTB38, ZBTB39, ZBTB4, ZBTB40, ZBTB41, ZBTB42,
ZBTB43, ZBTB44, ZBTB45, ZBTB46, ZBTB48, ZBTB49, ZBTB5, ZBTB6, ZBTB7A, ZBTB7B, ZBTB7C, ZBTB8A, ZBTB8B, ZBTB9, ZC2HC1A, ZC2HC1B, ZC2HC1C, ZC3H10, ZC3H11A, ZC3H11D, ZC3H12A, ZC3H12C, ZC3H12D, ZC3H13, ZC3H14,
ZC3H15, ZC3H18, ZC3H3, ZC3H4, ZC3H6, ZC3H7A, ZC3H7B, ZC3H8, ZC3HAV1, ZC3HAV1L, ZC3HC1, ZC4H2, ZCCHC10, ZCCHC12, ZCCHC13, ZCCHC14, ZCCHC17, ZCCHC18, ZCCHC2, ZCCHC24, ZCCHC4, ZCCHC7, ZCCHC8, ZCCHC9, ZCRB1,
ZCWPW1, ZCWPW2, ZDBF2, ZDHHC1, ZDHHC12, ZDHHC13, ZDHHC14, ZDHHC15, ZDHHC16, ZDHHC17, ZDHHC18, ZDHHC19, ZDHHC2, ZDHHC20, ZDHHC21, ZDHHC22, ZDHHC23, ZDHHC24, ZDHHC3, ZDHHC4, ZDHHC5, ZDHHC6, ZDHHC7, ZDHHC8, ZDHHC9,
ZEB1, ZEB2, ZER1, ZFAND1, ZFAND2A, ZFAND2B, ZFAND3, ZFAND4, ZFAND5, ZFAND6, ZFAT, ZFC3H1, ZFHX2, ZFHX3, ZFHX4, ZFP1, ZFP14, ZFP2, ZFP28, ZFP3, ZFP30, ZFP36, ZFP36L1, ZFP36L2, ZFP37,
ZFP41, ZFP42, ZFP62, ZFP64, ZFP69, ZFP69B, ZFP82, ZFP90, ZFP91, ZFP91-CNTF, ZFPL1, ZFPM1, ZFPM2, ZFR, ZFR2, ZFTA, ZFTRAF1, ZFX, ZFY, ZFYVE1, ZFYVE16, ZFYVE19, ZFYVE21, ZFYVE26, ZFYVE27,
ZFYVE28, ZFYVE9, ZGLP1, ZGPAT, ZGRF1, ZHX1, ZHX1-C8orf76, ZHX2, ZHX3, ZIC1, ZIC2, ZIC3, ZIC4, ZIC5, ZIK1, ZKSCAN1, ZKSCAN2, ZKSCAN3, ZKSCAN4, ZKSCAN5, ZKSCAN7, ZKSCAN8, ZMAT1, ZMAT2, ZMAT3,
ZMAT4, ZMAT5, ZMIZ1, ZMIZ2, ZMPSTE24, ZMYM1, ZMYM2, ZMYM3, ZMYM4, ZMYM5, ZMYM6, ZMYND10, ZMYND11, ZMYND12, ZMYND15, ZMYND19, ZMYND8, ZNF10, ZNF100, ZNF101, ZNF106, ZNF107, ZNF112, ZNF114, ZNF117,
ZNF12, ZNF121, ZNF124, ZNF132, ZNF133, ZNF134, ZNF135, ZNF136, ZNF138, ZNF14, ZNF140, ZNF141, ZNF142, ZNF143, ZNF146, ZNF148, ZNF154, ZNF155, ZNF16, ZNF160, ZNF165, ZNF169, ZNF17, ZNF174, ZNF175,
ZNF177, ZNF18, ZNF180, ZNF181, ZNF182, ZNF184, ZNF185, ZNF189, ZNF19, ZNF195, ZNF197, ZNF2, ZNF20, ZNF200, ZNF202, ZNF205, ZNF207, ZNF211, ZNF212, ZNF213, ZNF214, ZNF215, ZNF217, ZNF219, ZNF22,
ZNF221, ZNF222, ZNF223, ZNF224, ZNF225, ZNF226, ZNF227, ZNF229, ZNF23, ZNF230, ZNF232, ZNF233, ZNF234, ZNF235, ZNF236, ZNF239, ZNF24, ZNF248, ZNF25, ZNF250, ZNF251, ZNF253, ZNF254, ZNF256, ZNF257,
ZNF26, ZNF260, ZNF263, ZNF264, ZNF266, ZNF267, ZNF268, ZNF273, ZNF274, ZNF275, ZNF276, ZNF277, ZNF28, ZNF280B, ZNF280C, ZNF280D, ZNF281, ZNF282, ZNF283, ZNF284, ZNF285, ZNF286A, ZNF286B, ZNF287, ZNF292,
ZNF296, ZNF3, ZNF30, ZNF300, ZNF302, ZNF304, ZNF311, ZNF316, ZNF317, ZNF318, ZNF319, ZNF32, ZNF320, ZNF321P, ZNF322, ZNF324, ZNF324B, ZNF326, ZNF329, ZNF331, ZNF333, ZNF334, ZNF335, ZNF337, ZNF33A,
ZNF33B, ZNF34, ZNF341, ZNF343, ZNF345, ZNF346, ZNF347, ZNF35, ZNF350, ZNF354A, ZNF354B, ZNF354C, ZNF358, ZNF362, ZNF365, ZNF367, ZNF37A, ZNF382, ZNF383, ZNF384, ZNF385A, ZNF385B, ZNF385C, ZNF385D, ZNF391,
ZNF394, ZNF395, ZNF396, ZNF397, ZNF398, ZNF404, ZNF407, ZNF408, ZNF41, ZNF410, ZNF414, ZNF416, ZNF417, ZNF418, ZNF419, ZNF420, ZNF423, ZNF425, ZNF426, ZNF428, ZNF429, ZNF43, ZNF430, ZNF431, ZNF432,
ZNF433, ZNF436, ZNF438, ZNF439, ZNF44, ZNF440, ZNF441, ZNF442, ZNF443, ZNF444, ZNF445, ZNF446, ZNF449, ZNF45, ZNF451, ZNF454, ZNF460, ZNF461, ZNF462, ZNF467, ZNF468, ZNF470, ZNF471, ZNF473, ZNF474,
ZNF48, ZNF480, ZNF483, ZNF484, ZNF485, ZNF487, ZNF488, ZNF490, ZNF491, ZNF493, ZNF496, ZNF497, ZNF500, ZNF501, ZNF502, ZNF503, ZNF506, ZNF507, ZNF510, ZNF511, ZNF511-PRAP1, ZNF512, ZNF512B, ZNF513, ZNF514,
ZNF516, ZNF517, ZNF518A, ZNF518B, ZNF521, ZNF524, ZNF525, ZNF526, ZNF527, ZNF528, ZNF529, ZNF530, ZNF532, ZNF534, ZNF536, ZNF540, ZNF543, ZNF544, ZNF546, ZNF547, ZNF548, ZNF549, ZNF550, ZNF551, ZNF552,
ZNF554, ZNF555, ZNF556, ZNF557, ZNF558, ZNF559, ZNF560, ZNF561, ZNF562, ZNF563, ZNF564, ZNF565, ZNF566, ZNF567, ZNF568, ZNF569, ZNF57, ZNF570, ZNF571, ZNF572, ZNF573, ZNF574, ZNF575, ZNF576, ZNF577,
ZNF578, ZNF579, ZNF580, ZNF581, ZNF582, ZNF583, ZNF584, ZNF585A, ZNF585B, ZNF586, ZNF587, ZNF587B, ZNF589, ZNF592, ZNF593, ZNF594, ZNF596, ZNF597, ZNF598, ZNF599, ZNF600, ZNF605, ZNF606, ZNF607, ZNF608,
ZNF609, ZNF610, ZNF611, ZNF613, ZNF614, ZNF615, ZNF616, ZNF618, ZNF619, ZNF620, ZNF621, ZNF622, ZNF623, ZNF624, ZNF625, ZNF625-ZNF20, ZNF627, ZNF628, ZNF629, ZNF630, ZNF638, ZNF639, ZNF641, ZNF644, ZNF646,
ZNF649, ZNF652, ZNF653, ZNF654, ZNF655, ZNF660, ZNF664, ZNF665, ZNF667, ZNF668, ZNF669, ZNF670, ZNF670-ZNF695, ZNF671, ZNF672, ZNF674, ZNF675, ZNF677, ZNF678, ZNF680, ZNF681, ZNF682, ZNF683, ZNF684, ZNF687,
ZNF688, ZNF689, ZNF69, ZNF691, ZNF692, ZNF695, ZNF696, ZNF697, ZNF699, ZNF7, ZNF70, ZNF700, ZNF701, ZNF703, ZNF704, ZNF705A, ZNF706, ZNF707, ZNF708, ZNF709, ZNF71, ZNF710, ZNF711, ZNF713, ZNF714,
ZNF718, ZNF721, ZNF724, ZNF728, ZNF730, ZNF736, ZNF738, ZNF74, ZNF740, ZNF746, ZNF747, ZNF749, ZNF750, ZNF75A, ZNF75D, ZNF76, ZNF761, ZNF763, ZNF764, ZNF765, ZNF766, ZNF768, ZNF77, ZNF770, ZNF771,
ZNF772, ZNF773, ZNF774, ZNF775, ZNF776, ZNF777, ZNF778, ZNF780A, ZNF780B, ZNF781, ZNF782, ZNF783, ZNF784, ZNF785, ZNF786, ZNF787, ZNF788P, ZNF789, ZNF79, ZNF790, ZNF791, ZNF792, ZNF793, ZNF799, ZNF8,
ZNF80, ZNF800, ZNF804A, ZNF804B, ZNF805, ZNF808, ZNF81, ZNF813, ZNF814, ZNF816, ZNF821, ZNF823, ZNF827, ZNF829, ZNF83, ZNF830, ZNF835, ZNF836, ZNF837, ZNF839, ZNF84, ZNF841, ZNF843, ZNF844, ZNF845,
ZNF846, ZNF85, ZNF850, ZNF852, ZNF853, ZNF860, ZNF862, ZNF865, ZNF875, ZNF878, ZNF879, ZNF880, ZNF888, ZNF891, ZNF91, ZNF92, ZNF93, ZNF98, ZNFX1, ZNG1C, ZNG1E, ZNHIT1, ZNHIT2, ZNHIT3, ZNHIT6,
ZNRD2, ZNRF1, ZNRF2, ZNRF3, ZP1, ZP3, ZPBP, ZPBP2, ZPR1, ZRANB1, ZRANB2, ZRANB3, ZRSR2, ZSCAN1, ZSCAN10, ZSCAN12, ZSCAN16, ZSCAN18, ZSCAN2, ZSCAN20, ZSCAN21, ZSCAN22, ZSCAN23, ZSCAN25, ZSCAN26,
ZSCAN29, ZSCAN30, ZSCAN31, ZSCAN32, ZSCAN4, ZSCAN5A, ZSCAN5C, ZSCAN9, ZSWIM1, ZSWIM2, ZSWIM3, ZSWIM4, ZSWIM5, ZSWIM6, ZSWIM7, ZSWIM8, ZSWIM9, ZUP1, ZW10, ZWILCH, ZWINT, ZXDC, ZYG11A, ZYG11B, ZYX,
ZZEF1, ZZZ3
